# sphingolipid floppase activity

Organism: Mus musculus
Source: Gene Ontology annotations
Aspect: molecular function
Evidence codes: IEA electronic annotation; ISO sequence orthology

Catalysis of the movement of a sphingolipid from the cytosolic to the exoplasmic leaflet of a membrane, using energy from the hydrolysis of ATP.

Genes annotated directly (1):
- Abca1 (ATP-binding cassette, sub-family A member 1): enables, IEA; ISO

Further genes annotated to more specific terms (3):
- Abca2 (ATP-binding cassette, sub-family A member 2)
- Abcb1a (ATP-binding cassette, sub-family B member 1A)
- Abcb1b (ATP-binding cassette, sub-family B member 1B)

Identifier: GO:0046623
Synonyms: sphingolipid flippase activity; sphingolipid floppase activity (cytosolic to exoplasmic leaflet)
Parent terms: is a sphingolipid intramembrane carrier activity; is a floppase activity
Child terms with annotated genes: ceramide floppase activity (3)
